Organism: Homo sapiens
Source: DISEASES (Jensen lab), knowledge channel; confidence from 1 to 5

Genes annotated directly (2):
- ADAMTSL4 (ADAMTS like 4): confidence 5, MedlinePlus
- FBN1 (fibrillin 1): confidence 5, MedlinePlus

Term: isolated ectopia lentis
A lens disease characterized by abnormal stretching of the zonular fibers resulting in dislocation of the lens. This dislocation may be mild to severe and may progress with age.
Identifier: DOID:0111148
Synonyms: familial ectopia lentis; IEL
Parent terms: is a Ectopia Lentis
